GO term: ATP-dependent DNA damage sensor activity
Species: Schizosaccharomyces pombe
Database: Gene Ontology annotations
Description: A molecule that recognises toxic DNA structures, and initiates a signaling response, driven by ATP hydrolysis.
Identifier: GO:0140664
Synonyms: ATP-dependent DNA damage sensing activity
Parent terms: is a ATP-dependent activity, acting on DNA; is a DNA damage sensor activity
Aspect: molecular function
Evidence codes: IBA biological aspect of ancestor; IEA electronic annotation

Genes annotated directly (2):
- msh2 (DNA mismatch repair protein): contributes to, IBA | enables, IEA
- msh6 (DNA mismatch repair protein): contributes to, IBA | enables, IEA

Genes annotated directly: enables, IEA (8):
- dmc1 (RecA family recombinase DMC1)
- mlh1 (MutL family protein Mlh1)
- msh1 (mismatch repair ATPase msh1)
- msh3 (DNA mismatch repair protein)
- pms1 (MutL family mismatch-repair protein Pms1)
- rad51 (RecA family recombinase RAD51)
- rad55 (DNA recombination mediator, RecA family ATPase Rad55/Rhp55)
- rad57 (DNA recombination mediator, RecA family ATPase Rad57/Rhp57)
